Organism: Rattus norvegicus
Source: Rat Genome Database disease ontology annotations
Evidence codes: ISO sequence orthology

Genes annotated directly (1):
- Vamp1 (vesicle-associated membrane protein 1): ISO from CTD; ISO from OMIM

Disease: spastic ataxia 1
A spastic ataxia characterized by early-onset cerebellar ataxia, spasticity, pyramidal syndrome and peripheral neuropathy, has material basis in autosomal dominant inheritance of heterozygous mutation in the VAMP1 gene on chromosome 12p13.
Identifier: DOID:0050772
Synonyms: spastic ataxia 1, autosomal dominant; SPAX1
Parent terms: is a autosomal dominant disease; is a spastic ataxia; is a hereditary spastic paraplegia
